# Mosaic trisomy 8

Organism: Homo sapiens
Source: Enrichr library Rare Diseases AutoRIF ARCHS4 Predictions
Set type: genes associated with a disease
Resource: https://amp.pharm.mssm.edu/geneshot/

Genes (200):
NDOR1, C3P1, SEC16A, MAT1A, PLGLB2, FTCD, CFHR2, MOGS, HSD17B6, RP5-966M1.6, MBL2, CYP2C8, CYP2D6, INCENP, ADAR, ACSM5, NUP205, ABCG8, AGXT, TRAPPC10, ZBTB12, DIDO1, CFHR5, GATAD2A, ORM1,
SP1, KNG1, TCF20, POM121, TAF15, SLC22A1, GANAB, CYP2C9, CNOT1, SERPINA4, RCC2, CMTR1, TKT, ABCB4, PRRC2A, APOA5, AFM, CYP8B1, DENND4B, ILF3, RXRA, APOC1, ZNF646, ARG1, DPYS,
CFHR3, UGT2B7, NUP210, GRK6, EIF4B, MST1, CNOT3, ABCB11, ZNF592, CLUH, APOC4-APOC2, LDB1, C6, DIAPH1, UBR4, USP19, ACSM2B, POLE, HNRNPL, UGT1A3, C9, MCM3AP, HUWE1, SF1, C8B,
ANAPC2, ACOT12, NOP9, CBS, HPD, HTT, TDO2, FGB, POLR2A, PHRF1, CPSF7, UPF1, PRPF8, BLTP2, NUP188, SERPINC1, GLYAT, ACIN1, SETD1A, BAZ2A, AGXT2, F9, DNM2, HIRA, FURIN,
UGT1A4, SLC2A2, VTN, DCAF15, MDC1, STRN4, FGA, GLYR1, BAG6, PBX2, NUP153, VARS1, CYP2A6, EEF2, ALDH4A1, GLYATL1, LONP1, BAAT, CPB2, SHMT1, CCAR2, ALB, HAO2, UBTF, KDM5C,
SNRNP200, PLG, HCFC1, TMPRSS6, PAH, SRCAP, ITIH4, C8A, HABP2, HNRNPU, UROC1, GYS2, ORM2, ADH1A, PRKDC, GCN1, GNMT, SUPT6H, SAA4, HNRNPUL1, CHD4, GGA3, DHX37, U2AF2, SLCO1B1,
EIF4G1, ATXN7L3, EIF3B, ANGPTL3, LMNB1, MTND4P20, MTOR, AOX1, SBF1, ISY1-RAB43, ACSM2A, HAO1, UGT2B4, CYP4F3, C4BPA, CERS2, RBP5, CYP4A11, SLC22A7, TRRAP, RP4-608O15.3, F13B, ATXN2L, F11, INHBC,
TRIM28, CYP4A22, SLC25A47, IGF2R, HPR, ITIH1, SMG5, TAOK2, AKR1C4, CFHR4, UGT1A9, PON1, TAT, GBP7, RNF40, KHSRP, LARP1, SRRM2, CYP2E1, REXO1, HRG, GTF3C1, HPX, KDM3B, PTBP1
